Organism: Bos taurus
Source: Gene Ontology annotations
Aspect: molecular function
Evidence codes: IEA electronic annotation

Genes annotated directly (1):
- PDPK1: enables, IEA

GO term: 3-phosphoinositide-dependent protein kinase activity
Phosphatidylinositol-3-phosphate-dependent catalysis of the reaction: ATP + a protein = ADP + a phosphoprotein.
Identifier: GO:0004676
Synonyms: phosphatidylinositol-3-phosphate protein kinase activity
Parent terms: is a protein serine/threonine kinase activity
